# SRMS (src-related kinase lacking C-terminal regulatory tyrosine and N-terminal myristylation sites)

Organism: Homo sapiens
Source: KEA3, mentha library
Content: binding partners from mentha

Interacting proteins (5):
NCK2, NEDD4L, DOK1, HSPB1, NEDD4
